# N-(long-chain-acyl)ethanolamine deacylase activity

Organism: Sus scrofa
Source: Gene Ontology annotations
Aspect: molecular function
Evidence codes: IEA electronic annotation

Catalysis of the reaction: H2O + N-(long-chain-acyl)ethanolamine = ethanolamine + a fatty acid.

Genes annotated directly (2):
- FAAH (fatty acid amide hydrolase): enables, IEA
- NAAA (N-acylethanolamine acid amidase): enables, IEA

Identifier: GO:0047412
Synonyms: acylethanolamine amidase activity; N-(long-chain-acyl)ethanolamine amidohydrolase activity; N-acylethanolamine amidohydrolase activity
Parent terms: is a hydrolase activity, acting on carbon-nitrogen (but not peptide) bonds, in linear amides
